Organism: Rattus norvegicus
Source: Gene Ontology annotations
Aspect: cellular component
Evidence codes: IEA electronic annotation; ISO sequence orthology; TAS traceable author statement

Genes annotated directly (4):
- Cbfb: part of, ISO
- Runx1: part of, TAS PMID:18258917; ISO
- Runx2: part of, ISO
- Runx3: part of, IEA; ISO

GO term: core-binding factor complex
A heterodimeric transcription factor complex that contains an alpha subunit (Runx1, Runx2 or Runx3 in human) that binds DNA and a non-DNA-binding beta subunit (CBFbeta), and binds to a consensus sequence 5'-YGYGGTY-3' found in several enhancers and promoters; the beta subunit enhances the DNA binding of the alpha subunit.
Identifier: GO:0016513
Synonyms: CBF complex
Parent terms: is a RNA polymerase II transcription regulator complex
